Relations of Homo sapiens HMGA1P3 in curated interaction databases, through Pathway Commons

HMGA1P3 interacts with TRIM25 (BioGRID) [PMID 29117863].